# Protein Synthesis: Alanine

Organism: Homo sapiens
Source: PathWhiz, Enrichment Map gene sets

Genes (80):
- AARS1 (alanyl-tRNA synthetase 1)
- FAU (FAU ubiquitin like and ribosomal protein S30 fusion)
- RACK1 (receptor for activated C kinase 1)
- RPL10 (ribosomal protein L10)
- RPL10A (ribosomal protein L10a)
- RPL11 (ribosomal protein L11)
- RPL12 (ribosomal protein L12)
- RPL13 (ribosomal protein L13)
- RPL13A (ribosomal protein L13a)
- RPL14 (ribosomal protein L14)
- RPL15 (ribosomal protein L15)
- RPL17 (ribosomal protein L17)
- RPL18 (ribosomal protein L18)
- RPL18A (ribosomal protein L18a)
- RPL19 (ribosomal protein L19)
- RPL21 (ribosomal protein L21)
- RPL22 (ribosomal protein L22)
- RPL23 (ribosomal protein L23)
- RPL23A (ribosomal protein L23a)
- RPL24 (ribosomal protein L24)
- RPL26 (ribosomal protein L26)
- RPL27 (ribosomal protein L27)
- RPL27A (ribosomal protein L27a)
- RPL28 (ribosomal protein L28)
- RPL29 (ribosomal protein L29)
- RPL3 (ribosomal protein L3)
- RPL30 (ribosomal protein L30)
- RPL31 (ribosomal protein L31)
- RPL32 (ribosomal protein L32)
- RPL34 (ribosomal protein L34)
- RPL35 (ribosomal protein L35)
- RPL35A (ribosomal protein L35a)
- RPL36 (ribosomal protein L36)
- RPL36A (ribosomal protein L36a)
- RPL37 (ribosomal protein L37)
- RPL37A (ribosomal protein L37a)
- RPL38 (ribosomal protein L38)
- RPL39 (ribosomal protein L39)
- RPL4 (ribosomal protein L4)
- RPL41 (ribosomal protein L41)
- RPL5 (ribosomal protein L5)
- RPL6 (ribosomal protein L6)
- RPL7 (ribosomal protein L7)
- RPL7A (ribosomal protein L7a)
- RPL8 (ribosomal protein L8)
- RPL9 (ribosomal protein L9)
- RPLP0 (ribosomal protein lateral stalk subunit P0)
- RPLP1 (ribosomal protein lateral stalk subunit P1)
- RPLP2 (ribosomal protein lateral stalk subunit P2)
- RPS10 (ribosomal protein S10)
- RPS11 (ribosomal protein S11)
- RPS12 (ribosomal protein S12)
- RPS13 (ribosomal protein S13)
- RPS14 (ribosomal protein S14)
- RPS15 (ribosomal protein S15)
- RPS15A (ribosomal protein S15a)
- RPS16 (ribosomal protein S16)
- RPS17 (ribosomal protein S17)
- RPS18 (ribosomal protein S18)
- RPS19 (ribosomal protein S19)
- RPS2 (ribosomal protein S2)
- RPS20 (ribosomal protein S20)
- RPS21 (ribosomal protein S21)
- RPS23 (ribosomal protein S23)
- RPS24 (ribosomal protein S24)
- RPS25 (ribosomal protein S25)
- RPS26 (ribosomal protein S26)
- RPS27 (ribosomal protein S27)
- RPS28 (ribosomal protein S28)
- RPS29 (ribosomal protein S29)
- RPS3 (ribosomal protein S3)
- RPS3A (ribosomal protein S3A)
- RPS4X (ribosomal protein S4 X-linked)
- RPS5 (ribosomal protein S5)
- RPS6 (ribosomal protein S6)
- RPS7 (ribosomal protein S7)
- RPS8 (ribosomal protein S8)
- RPS9 (ribosomal protein S9)
- RPSA (ribosomal protein SA)
- UBA52 (ubiquitin A-52 residue ribosomal protein fusion product 1)

Identifier: PW120529
